Organism: Drosophila melanogaster
Source: Gene Ontology annotations
Aspect: biological process
Evidence codes: IMP mutant phenotype; ISS sequence or structural similarity

Genes annotated directly (3):
- nod (no distributive disjunction): involved in, IMP PMID:1740471
- Klp10A (Kinesin-like protein at 10A): involved in, IMP PMID:18250200
- CG6664 (uncharacterized protein): involved in, ISS

GO term: establishment of meiotic spindle orientation
Any process that set the alignment of meiotic spindle relative to other cellular structures.
Identifier: GO:0051296
Synonyms: establishment of spindle orientation involved in meiotic cell cycle; meiotic spindle orientation; orienting of meiotic spindle
Parent terms: is a establishment of spindle orientation; is a establishment of meiotic spindle localization
